Disease: Hyperlactatemia
Species: Homo sapiens
Database: Rat Genome Database disease ontology annotations
Description: Increase in blood LACTATE concentration often associated with SEPTIC SHOCK; LUNG INJURY; SEPSIS; and DRUG TOXICITY. When hyperlactatemia is associated with low body pH (acidosis) it is LACTIC ACIDOSIS.
Identifier: DOID:9006731
Synonyms: Hyperlactatemias
Parent terms: is a disease of metabolism; is a Signs and Symptoms
Evidence codes: IAGP association of genotype and phenotype

Genes annotated directly (2):
- CDH23 (cadherin related 23): IAGP from ClinVar PMID:25741868
- MMAA (metabolism of cobalamin associated A): IAGP from ClinVar PMID:25741868
